Organism: Homo sapiens
Source: Enrichr library PFOCR Pathways 2023
Set type: genes read from a pathway figure of a published paper
Resource: https://pfocr.wikipathways.org/

Genes (9):
AKT1, EGF, EGFR, INS, INS2, INSR, KRI1, PDK1, SGK1

Gene list: PMC3227454 F2
Study: PMC3227454
